Disease: autosomal dominant intellectual developmental disorder 54
Species: Drosophila melanogaster
Database: Alliance of Genome Resources disease annotations
Description: An autosomal dominant intellectual developmental disorder that has material basis in heterozygous mutation in the CAMK2B gene on chromosome 7p13.
Identifier: DOID:0080230
Synonyms: autosomal dominant mental retardation 54; CAMK2B-RELATED CONDITION; INTELLECTUAL DISABILITY, AUTOSOMAL DOMINANT 54; MRD54
Parent terms: is a autosomal dominant intellectual developmental disorder
Evidence codes: IEA electronic annotation

Associated genes (1):
- CaMKII (Calcium/calmodulin-dependent protein kinase II): implicated via orthology, IEA based on CAMK2B (Hsa)
